Organism: Homo sapiens
Source: Harmonizome dataset TISSUES Experimental Tissue Protein Expression Evidence Scores
Set type: tissue
Association: protein-tissue associations by integrating evidence from experimental studies
Measurement: association by data aggregation

Genes (1030):
MAP1A, MAP1B, DDI1, DST, NRIP1, NUMA1, CYRIB, GPI, BSN, HAUS8, NHERF4, USF2, NCF1, AHNAK, PPP1R16B, AHNAK2, MYH9, MYO5C, FASN, CLTCL1, SYTL2, NEFM, INA, CLTC, DMXL2,
SLC17A7, GBX2, SRCIN1, GDI1, EEF1A1, EEF1A2, H1-4, TPI1, TSPYL1, IFNB1, MAP6, ENO2, COX6A1, MBP, EEA1, HSPG2, RPL4, PTGIR, FTH1, FLNA, TUBB, PSAP, MYF5, MYF6, MYOD1,
ATP5F1B, ATP5F1D, FUS, OMG, PRNP, PTGDS, ACTB, UBB, UBC, ARL6IP1, UBR4, DLG4, PYGB, APLP1, NEFL, NRGN, TOMM20, SPTB, ATP1A3, DPYSL2, SLC35B2, MX2, MX1, PLP1, PCDH9,
RPL32, SDF4, ATP1B2, LRPPRC, RAB3A, GFAP, CLU, HTT, NPM1, PTMAP7, RPL41, SEPTIN3, PTMS, NDRG2, NUCLEOLIN, SLC22A17, USH1C, EEF2, SYNJ1, SYNJ2, MRFAP1, MEG3, ARF3, CKB, HSP90AB1,
STXBP1, STXBP2, RPL10, MYOG, GABARAPL3, S100B, PCSK1N, MYO18A, TUBA4A, CST3, HSPA8, FOXC1, TMSB4XP4, KIF5A, RPL21, PEA15, ALDOC, ABAT, KRTAP2-2, NR1D1, CALM2, CALM1, PTPN11, CAMKK2, ATP5F1C,
RAB3GAP2, PSMB4, PSMB2, VPS13A, VPS13C, BEX2, BEX1, SNAP91, RALBP1, PPP3CA, RPL12, MTCH1, SYT1, SYT4, SYT5, SYP, DRC7, ODAD4, ENO1, GHITM, VGF, MAP1S, RPL18A, EPB41L1, EPB41L3,
PPT1, SHANK1, GABBR1, NLGN2, XRCC5, XRCC6, FTL, ACACA, ACACB, CYFIP2, SPRYD3, KLHDC3, CPLX2, HLA-B, ACTN2, BEX3, ACTN4, ADGRL1, FAIM2, COX5A, TRMT112, PDXK, RTN1, NPTXR, HPCA,
NKX6-2, TUBA1A, EEIG1, MOBP, CALR, CYP2D6, PFN2, DCXR, CYTH2, THRA, FLRT2, TLE5, HSPA4L, MOG, RGS4, TMEM242, DDA1, MARCHF10, CKMT1B, SMARCC2, SLC38A2, STIP1, VSNL1, SCN1B, UBA52,
HNRNPA0, HNRNPA1, HSPD1, CTSB, CTSD, UBA6, PDP1, UBA1, PHF23, GLUL, NRCAM, USP11, RHBDD2, KLC2, TSPYL4, NUDC, CNBP, BASP1, YWHAH, YWHAB, YWHAG, YWHAE, LRRC4, PLD3, PPIA,
NAA50, TF, DCTN3, DCTN1, HNRNPL, SNRNP200, MAP2, MAP7, MAP4, MAPT, AARS1, SIRPA, TRAPPC1, UBTF, KLK6, COPS5, SST, DYNLL1, DYNLL2, EGR1, DNASE1L1, WBP2, WBP1, SNCG, SNCB,
DNPEP, NSA2, DDX24, BAP1, RPL37A, AP2B1, SH3GLB2, SOD1, MAPK9, NEDD8, SHISA4, RAB5C, RAB5B, TMEM130, CLDND1, RABAC1, RPS26, RPS27, RPS24, RPS25, RPS23, RPS20, RPS28, RPS29, TMBIM6,
KIF3C, TMSB4X, WDR7, SNX32, NREP, PEBP1, CBX6, PGK1, PRAF2, PCMT1, SLAIN1, OS9, HNRNPK, HNRNPM, HNRNPC, HIPK2, GARS1, SERINC3, CAMTA2, OTUB1, CNTNAP1, OAZ1, RPL8, RPL9, RPL6,
RPL5, SCD, ACO2, ITM2C, BRWD1, CAMK2A, ITM2B, VPS52, RTBDN, EPRS1, EDF1, FIS1, QDPR, HSPA1A, LAPTM4A, AQP4, RACK1, BSCL2, TNR, SV2A, SV2B, ARNT2, TESPA1, MT2A, PSMD4,
DKK3, HDAC2, CTNNA2, SYN1, UBE2L3, ZC3H13, ZC3H18, GRIN1, DHX9, GRINA, B2M, LRPAP1, RFPL1, APP, PMS2P5, SBDS, AP2A1, BRD2, AKIRIN1, SRRM2, DYNC1LI2, PKD1, PRKACG, OGDH, PEG10,
H3-3B, H3-3A, BIN1, ATP6V0A1, ATP5F1A, CITED2, LMNA, MARCKS, SPTBN1, APOD, APOE, PREPL, CHN1, LMNB2, TTYH1, TTYH2, TTYH3, ERMN, ATP5PD, ME2, CPE, KRT10, CMTM2, ALDH1L1, SMARCE1,
ARHGAP45, B4GALT5, HSPB1, HDLBP, ARFGEF2, ARFGEF3, KARS1, ATP5IF1, SNN, DMTN, MCF2, PRPF8, PIP4K2B, TMSB10, BABAM1, AGRN, NAP1L2, NAP1L3, NAP1L5, CANX, TYRO3, ANKRD36, AK1, TBCB, ENDOD1,
USP22, NSG2, ARHGEF9, ARHGEF2, DDX5, DDX1, SCN3B, HLA-E, AMER2, IPO5, PAQR8, SHTN1, AP1S2, SF1, ZNF532, PURA, GSK3A, FGF17, KCNJ10, MRFAP1L1, PKM, H3-4, ATP6V0B, ATP6V0C, LAMP1,
PARP1, EIF3C, BCAS1, BNIP3L, LIMK1, PIK3R1, NCAM1, NCAM2, REEP2, ARL6IP5, MAPK8IP1, MAPK8IP2, MAPK8IP3, LONP1, PRKAR1A, TKT, CELSR2, PTPN5, BTF3, CCNI, GABRG2, HMGB1, ENHO, KRABD3, KIF18B,
EIF3A, ATP6V1C1, INPP5K, RBM8A, CBR1, ANXA6, HEPACAM, CAMK2N1, HYOU1, GATM, GNB1, SS18L2, UCHL1, FAM171B, FLNB, FLNC, LETM1, NPEPPS, RAB7A, HNRNPUL2, PAIP2, FOXG1, SLC35E3, HOXD11, KIF1A,
KIF1B, DEFB125, CACNG7, SLC25A23, TMEM87A, GPD2, NEFH, EIF4EBP2, PSAT1, CLASP2, CLASP1, IQSEC1, GPRASP1, GIT1, SPARC, DBNDD2, CIRBP, CSNK2B, FXYD1, GPRC5B, RCN2, RHOB, NCS1, NPR3, GRM3,
NR2F1, NABP2, MAST3, RNASE1, CNTN2, RPL37, RPL31, DGKZ, GADD45GIP1, ENC1, FLOT1, ANK2, NDUFB9, NDUFB8, ANKRD40, KANSL1, CDK5R1, TP53INP2, UGGT1, P4HB, ABCA2, CIZ1, RPH3A, TNFSF4, TPPP,
STK31, PEG3, MAP2K1, TCEAL2, TCEAL4, LUZP6, ATP2A2, GAP43, FBXL16, RETREG2, ATP1A2, ATP1A1, MLF2, RAC1, VCL, VCP, TUBG1, CLCN4, NPTX1, MTURN, RASSF2, CAP1, MPZ, CYRIA, IL6ST,
HSP90B1, CAMSAP2, LIMD2, CDK16, B3GNT6, GET3, PLEKHM2, UBE2O, ROGDI, SLC44A2, ACTR2, NAPB, NAPA, LARP1, LARP6, S100A1, PMS2P1, BRI3BP, IFI6, RPS3A, LGI3, ENSA, MAGED1, SGTB, HMGN2,
CRIP2, PSME3IP1, MDM2, CIT, WSB2, SPP1, CA11, PNRC2, GNAO1, GAPDH, FSCN1, VARS1, EIF4G2, CACNB3, CACNB1, ZNF518B, RPL39, RPL34, RPL35, ATF4, B3GALT2, BHLHE40, BSG, SARS1, TSC22D1,
IARS1, COXFA4, NDUFA3, NDUFA8, EIF5, MEA1, CSE1L, PSIP1, MTHFD1L, COA3, ALYREF, MOAP1, VAMP1, VAMP2, HSPH1, PLEKHB1, WASF1, WASF3, YWHAZ, HECTD4, SIRT2, SNAP25, CCT2, ATN1, TOB1,
ATP1B1, RPL27A, FABP7, PGAM1, GABRA1, GRIA2, DOCK3, EML6, OLFM1, RPL13A, BCL7B, APEX1, NSMF, NNT, HEXIM1, TNC, CHGB, PNISR, AP3D1, CLPTM1, NUDT4, RPLP2, RPLP0, PHF24, ARHGAP35,
PJA2, DDR1, CRMP1, UNC13A, NUP210L, HADHA, AADACL2, LMO3, MARCHF6, NME7, PID1, VSTM2A, VXN, NRAS, NF1, MICALL1, SLIRP, DYNC1H1, PZP, DDN, LAMC3, LAMC1, MTSS2, MDH2, MDH1,
PNMA1, SRP14, RUNDC3A, C17orf58, MAP7D1, GABBR2, CAPNS1, QKI, SLC25A3, RTN4, RTN3, RAMAC, ATXN7L3, PCDHB6, NBEA, EHD3, GLUD2, GLUD1, PDIA3, MUC2, DNASE1L3, SPMIP2, PGAM4, PPP1R9B, NANOS1,
PRICKLE1, JUNB, H2AC12, CELF5, CELF2, ERG28, CD14, DDB1, MADD, CUTA, HPCAL4, LDOC1, SCG3, BYSL, LCE1D, C1orf56, SLC6A1, FMNL1, MAPRE3, SEPTIN4, SEPTIN7, YARS1, ST13, SPOCK2, CSRP1,
ATP6V1F, ATP6V1A, ALB, NFE2L1, MLLT11, SOX9, SOX4, INHBB, GOLGA7, TRAP1, RAD23A, CRYAB, LDHA, LDHB, CFL2, CFL1, CAMKV, COX4I1, ATP6V0E2, UQCRC1, RETSAT, NDRG1, NDRG3, NDRG4, SRSF5,
SRSF6, SRI, SAP18, NHP2, AKAP1, PCLO, DNAJC6, SORT1, NRN1, RNF157, ATP6V1B2, GUK1, ARHGDIA, HBA2, NDUFS1, NDUFS3, NDUFS5, NDUFS7, ATP9A, CLTA, TMEM59L, AAK1, NCAN, SULT4A1, IFITM2,
COX7A1, MTHFD1, TRIO, FEZ1, ATP6AP1, ATP6AP2, ACOT7, RBBP4, PPP2R5B, GNAI2, PCDHB14, RPS11, RPS16, RPS15, RPS18, RRAGA, PTPRS, PTPRN, EIF4A2, PCDHB13, SLC25A12, COX6B1, RAB11A, RAB11B, IRF7,
RDX, DHCR24, PARK7, AP2M1, AGL, AGT, MAL, ARF1, RAB11FIP3, CLIP3, PAK1, CUL2, TMSB4XP8, PTP4A2, PA2G4, POLR2E, POLR2A, POLR2K, ZIC3, MIR1244-1, CDK4, CDK5, CDK9, PRKCB, PRKCG,
PRKCZ, KCNAB2, RPL15, TOMM34, RPL11, RPL13, RPL18, RPL19, MORF4L2, NSF, F8A2, BRSK1, BTBD8, SYVN1, TPTE, L1CAM, PPP2R1A, MIF, ADAR, SF3A1, SLC9A6, C12orf57, A2M, PRRT2, HNRNPA2B1,
PCBP1, TRIR, BPHL, SPARCL1, MYO6, ATP5PB, GABARAPL1, GABARAPL2, CDK5R2, CLSTN1, CLSTN3, ATP2B2, IDS, SORL1, ID2, SERBP1, ELOB, MON1A, SEPTIN11, AP3B1, AP3B2, PPP1CA, SRP9, NUCB1, PTN,
NGRN, CASKIN1, HIVEP2, PGRMC1, DDX17, HSBP1, PABPC1L2A, COPA, H2AC21, WBP11, COX8A, ZNF358, ARL8A, CNTN1, FIBP, SYT11, ATP6V1G2, RTL8C, GPM6A, GPM6B, RPS27A, TAF10, LAMA1, LAMA2, LAMA5,
DYNLRB1, ABR, ST6GALNAC6, NCDN, BHLHE41, LY6E, CYC1, SCAMP5, TSPAN7, RASD1, HSP90AA1, NNAT, HSPA4, HSPA9, PPP2R2C, HNRNPDL, TTR, RPS4X, SLC25A6, SLC25A4, KIF5B, KIF5C, IARS2, USP48, TPRG1L,
RPS7, RPS5, RPS3, RPS2, VDAC1, RPS9, RPS8, RPSA, RPL29, RPL28, RPL26, TRIM37, TPP2, ATCAY, HIP1R, SLC1A2, SF3B2, CNIH2, ADD1, STX1A, STX1B, DPP7, GOT2, GOT1, STMN1,
STMN3, TECR, DUSP7, DUSP3, CNP, SEMA4A, SUMO3, PDS5B, HTRA1, SPCS2, LDB1, TPT1, CADM3, SATB1, PIP5K1C, APLP2, STUB1, PRRC2C, PRRC2B, PRRC2A, CLDN11, FKBP8, SPTAN1, EIF4H, EIF4B,
PI4KA, SND1, RPL10A, USP7, BLCAP, LINGO1, MYO5A, MT3, ALDOA, TMOD2, NFIX, CALM3, RPL17P9, YWHAQ, SERPINI1, RSF1, AKR1B1, SERINC1, S100A10, PRKACB, H3-5, PMP2, SKP1, NDFIP1, TOMM7,
ZFP36, MYL6, LGALS1, EIF1, CD63, ISCU, RPL30, SELENOW, RPLP1, MATR3, JUND, RPS15A, SARAF, GJA1, TMA7, RPL36A, RPS13, VIM, PLEKHA7, REC114, NFKBIA, PPP2CB, PMP22, FAM107A, DSTN,
HSPA5, RPS6, RPL27, SLC1A3, DUSP1

Gene list: cerebral lobe
The well defined areas of the cerebral cortex, demarcated by fissures, sulci, and arbitrary lines, including the frontal, temporal, parietal, and occipital lobes. (BRENDA Tissue and Enzyme Source Ontology, BTO_0000445)
